calcium-dependent phospholipid binding
Drosophila melanogaster, Gene Ontology annotations

Binding to a phospholipid, a class of lipids containing phosphoric acid as a mono- or diester, in the presence of calcium.

Identifier: GO:0005544
Parent terms: is a phospholipid binding
Aspect: molecular function
Evidence codes: IBA biological aspect of ancestor; IDA direct assay; IEA electronic annotation; ISM sequence model; ISS sequence or structural similarity; NAS non-traceable author statement; TAS traceable author statement

Genes annotated directly (13):
- PsGEF (Protostome-specific GEF): enables, ISM PMID:19422675
- Sytbeta (Synaptotagmin beta): enables, IBA
- AnxB11 (Annexin B11): enables, IEA; ISS; IBA
- Esyt2 (Extended synaptotagmin-like protein 2): enables, ISS; IBA
- CG6454 (uncharacterized protein): enables, IEA; IBA
- Syt1 (Synaptotagmin 1): enables, TAS PMID:10218158; IDA PMID:20688915; IBA
- Syt7 (Synaptotagmin 7): enables, IEA; IBA
- Rph (Rabphilin): enables, ISS
- AnxB10 (Annexin B10): enables, IDA PMID:2141610; IEA; IBA
- Sytalpha (Synaptotagmin alpha): enables, NAS PMID:10798391; IBA
- Syt4 (Synaptotagmin 4): enables, NAS PMID:10798391; IDA PMID:20688915; IBA
- AnxB9 (Annexin B9): enables, IEA; ISS; IBA
- Syt12 (Synaptotagmin 12): enables, IBA
